growth cone membrane
Xenopus tropicalis, Gene Ontology annotations

The portion of the plasma membrane surrounding a growth cone.

Identifier: GO:0032584
Parent terms: is a cellular anatomical structure; part of plasma membrane; part of growth cone
Aspect: cellular component
Evidence codes: IBA biological aspect of ancestor; IEA electronic annotation; ISS sequence or structural similarity

Genes annotated directly (5):
- exoc4 (exocyst complex component 4): is active in, IBA
- flrt3 (fibronectin leucine rich transmembrane protein 3): located in, IEA
- gap43 (growth associated protein 43): located in, IEA
- lamp5 (lysosomal associated membrane protein family member 5): located in, ISS; IEA
- zfyve27 (zinc finger FYVE domain containing 27): located in, IEA | is active in, IBA
